Organism: Homo sapiens
Source: CellMarker 2.0
Tissue: Breast
Condition: Breast Cancer

Marker genes (19):
- 41BB: experiment (PMID 34580291)
- CCL5 (C-C motif chemokine ligand 5): review (PMID 34965952)
- CD2 (CD2 molecule): experiment (PMID 31623682, 33457104)
- CD28 (CD28 molecule): experiment (PMID 31623682)
- CD3: experiment (PMID 30797818, 34650042)
- CD3D (CD3 delta subunit of T-cell receptor complex): experiment (PMID 31623682, 33457104, 34493872); review (PMID 34965952)
- CD3E (CD3 epsilon subunit of T-cell receptor complex): experiment (PMID 31623682, 33457104); review (PMID 34965952)
- CD3G (CD3 gamma subunit of T-cell receptor complex): experiment (PMID 31623682, 33846305)
- CD4 (CD4 molecule): experiment (PMID 31623682, 33250890, 34580291)
- CD7 (CD7 molecule): review (PMID 34965952)
- CD8A (CD8 subunit alpha): reported as CD8; experiment (PMID 32350416, 33846305, 34580291); review (PMID 34965952)
- CFD (complement factor D): review (PMID 34965952)
- FOXP3 (forkhead box P3): experiment (PMID 32350416)
- GZMK (granzyme K): review (PMID 34965952)
- ICOC: experiment (PMID 34580291)
- IFIT1 (interferon induced protein with tetratricopeptide repeats 1): experiment (PMID 34650042)
- LAPTM5 (lysosomal protein transmembrane 5): experiment (PMID 31623682)
- PTPRC (protein tyrosine phosphatase receptor type C): experiment (PMID 31623682); review (PMID 34965952)
- VIM (vimentin): experiment (PMID 31623682)

Cell type: T cell, Breast, Breast Cancer
Cell Ontology: CL:0000084
Papers: BRCA gene mutations do not shape the extent and organization of tumor infiltrating lymphocytes in triple negative breast cancer. Cancer letters 2019 (PMID 30797818) | Dissociation of solid tumor tissues with cold active protease for single-cell RNA-seq minimizes conserved collagenase-associated stress responses. Genome biology 2019 (PMID 31623682) | Evaluation of glucocorticoid-induced TNF receptor (GITR) expression in breast cancer and across multiple tumor types. Modern pathology : an official journal of the United States and Canadian Academy 2020 (PMID 32350416) | The Expression Pattern and Clinical Significance of the Immune Checkpoint Regulator VISTA in Human Breast Cancer. Frontiers in immunology 2020 (PMID 33250890) | Coagulation factor V is a marker of tumor-infiltrating immune cells in breast cancer. Oncoimmunology 2021 (PMID 33457104) | Atlas of breast cancer infiltrated B-lymphocytes revealed by paired single-cell RNA-sequencing and antigen receptor profiling. Nature communications 2021 (PMID 33846305) | A single-cell and spatially resolved atlas of human breast cancers. Nature genetics 2021 (PMID 34493872) | Spatial immunophenotypes predict response to anti-PD1 treatment and capture distinct paths of T cell evasion in triple negative breast cancer. Nature communications 2021 (PMID 34580291)
